cellular response to hypoxia
Saccharomyces cerevisiae S288C, Gene Ontology annotations

Any process that results in a change in state or activity of a cell (in terms of movement, secretion, enzyme production, gene expression, etc.) as a result of a stimulus indicating lowered oxygen tension. Hypoxia, defined as a decline in O2 levels below normoxic levels of 20.8 - 20.95%, results in metabolic adaptation at both the cellular and organismal level.

Identifier: GO:0071456
Synonyms: cellular response to hypoxic stress; cellular response to lowered oxygen tension
Parent terms: is a response to hypoxia; is a cellular response to stress; is a cellular response to decreased oxygen levels
Aspect: biological process
Evidence codes: IEA electronic annotation; IGI genetic interaction; IMP mutant phenotype

Genes annotated directly (4):
- HAP1 (Hap1p): involved in, IMP PMID:17785431; IEA
- MGA2 (Mga2p): involved in, IMP PMID:11509659
- IXR1 (DNA-binding transcription repressor IXR1): involved in, IGI with UPC2 PMID:19807692; IGI with ECM22 PMID:19807692; IMP PMID:19807692
- UPC2 (Upc2p): involved in, IMP PMID:19807692
